peptide catabolic process
Aspergillus nidulans FGSC A4, Gene Ontology annotations

The chemical reactions and pathways resulting in the breakdown of peptides, compounds of 2 or more (but usually less than 100) amino acids where the alpha carboxyl group of one is bound to the alpha amino group of another.

Identifier: GO:0043171
Synonyms: peptide breakdown; peptide catabolism; peptide degradation
Parent terms: is a peptide metabolic process; is a catabolic process
Aspect: biological process
Evidence codes: IBA biological aspect of ancestor; IEA electronic annotation; ISS sequence or structural similarity

Genes annotated directly (5):
- ANIA_04282 (M1 family metallopeptidase): involved in, IBA
- AN5812: involved in, ISS
- ANIA_01638 (M1 family metallopeptidase): involved in, IBA
- ANIA_02213 (proteasome regulatory particle base subunit RPT2): involved in, IEA
- ANIA_08044 (a-pheromone processing metallopeptidase Ste23): involved in, IBA
